Organism: Bos taurus
Source: Gene Ontology annotations
Aspect: biological process
Evidence codes: IBA biological aspect of ancestor; IDA direct assay; IEA electronic annotation; IMP mutant phenotype; TAS traceable author statement

Genes annotated directly (4):
- ARRB1 (arrestin beta 1): involved in, TAS PMID:17623778
- ARRB2 (arrestin beta 2): involved in, TAS PMID:17623778; IDA PMID:37209686; IDA PMID:38175886; IEA
- GRK2 (G protein-coupled receptor kinase 2): involved in, IDA PMID:10508278; IMP PMID:7761854; IBA; IEA
- GRK3 (G protein-coupled receptor kinase 3): involved in, IDA PMID:10508278; IBA

Genes annotated directly: involved in, IEA (4):
GRK6 GRK1 GRK7 GRK4

Further genes annotated to more specific terms (3):
ARR3, DRD3, SAG

GO term: desensitization of G protein-coupled receptor signaling pathway
The process that stops, prevents, or reduces the frequency, rate or extent of G protein-coupled receptor signaling pathway after prolonged stimulation with an agonist of the pathway.
Identifier: GO:0002029
Synonyms: desensitisation of G-protein coupled receptor protein signalling pathway; desensitization of G-protein coupled receptor protein signaling pathway
Parent terms: is a negative adaptation of signaling pathway; is a negative regulation of G protein-coupled receptor signaling pathway
Child terms with annotated genes: G protein-coupled receptor internalization (6)
